Curated Gene Ontology annotations of one organism (part 1 of 3)
Evidence codes: IC inferred by curator; IDA direct assay; IEP expression pattern; IGI genetic interaction; IMP mutant phenotype; IPI physical interaction; ISA sequence alignment; ISM sequence model; ISO sequence orthology; ISS sequence or structural similarity; NAS non-traceable author statement; ND no data; RCA reviewed computational analysis; TAS traceable author statement

(+)-delta-cadinene synthase activity (molecular function, GO:0047461)
- cdn1-C4 ((+)-delta-cadinene synthase): enables, IDA PMID:15849309

2-hydroxy-1,4-benzoquinone reductase (NADH) activity (molecular function, GO:0050625)
- A3F7Q2 (NAD(P)H dehydrogenase (quinone)): enables, IDA PMID:18534861
- A3F7Q3 (NAD(P)H dehydrogenase (quinone)): enables, IDA PMID:18534861

3-oxo-5-alpha-steroid 4-dehydrogenase (NADP+) activity (molecular function, GO:0047751)
- DET2 (Steroid 5-alpha-reductase DET2): enables, IDA PMID:17565582

ADP-glucose pyrophosphatase activity (molecular function, GO:0080042)
- Glp1 (Germin-like protein): NOT enables, IDA PMID:14634817

ATP binding (molecular function, GO:0005524)
- D9Z6D4 (14-3-3 domain-containing protein): enables, ISA PMID:20519337
- kch2 (Kinesin-related protein): enables, RCA PMID:17927906
- Q9AXG1 (Ribulose bisphosphate carboxylase/oxygenase activase, chloroplastic): enables, IDA PMID:12624760
- Q9AXG0 (Ribulose bisphosphate carboxylase/oxygenase activase, chloroplastic): enables, IDA PMID:12624760
- B6RF02 (14-3-3 domain-containing protein): enables, ISA PMID:20519337

ATP hydrolysis activity (molecular function, GO:0016887)
- ChlI (Magnesium chelatase ChlI-like catalytic domain-containing protein): enables, ISS PMID:18621976
- CVA69.24 (V-type proton ATPase catalytic subunit A): enables, IDA PMID:9536073
- kch2: enables, IDA PMID:17927906; enables, TAS PMID:19416090
- O81221 (Actin): enables, ISS
- Q9AXG1: enables, IDA PMID:12624760
- PMA (Plasma membrane H+-ATPase): enables, IDA PMID:9536073
- Q9AXG0: enables, IDA PMID:12624760
- O82090 (Annexin): enables, IDA PMID:10069831

ATP:ADP antiporter activity (molecular function, GO:0005471)
- ANT1 (ADP/ATP translocase 1, mitochondrial): enables, ISS

ATPase binding (molecular function, GO:0051117)
- D9Z6D3 (14-3-3 domain-containing protein): enables, IDA PMID:20519337
- D9Z6D5 (14-3-3 domain-containing protein): enables, IDA PMID:20519337
- B6REZ8 (14-3-3 domain-containing protein): enables, ISS PMID:20519337
- A1XJ43 (14-3-3 domain-containing protein): enables, IDA PMID:20519337
- B6RF02: enables, IDA PMID:20519337

DNA binding (molecular function, GO:0003677)
- LOC107904228 (Protein TRANSPARENT TESTA GLABRA 1): enables, ISS PMID:15821869
- MADS11 (MADS-box domain-containing protein): enables, RCA PMID:21733855
- A2ID27 (MADS-box protein MADS7): enables, RCA PMID:17943315
- MADS-2 (MADS box protein GHMADS-2): enables, RCA PMID:17943315
- Q8L5J3 (WD-repeat protein GhTTG1): enables, ISS PMID:15821869
- A2IBV0 (Agamous-like MADS-box protein AGL11): enables, RCA PMID:17943315
- A2IBU9 (MADS-box protein MADS4): enables, RCA PMID:17943315

DNA-binding transcription factor activity (molecular function, GO:0003700)
- Q5YLQ7 (AP2/ERF domain-containing protein): enables, IDA PMID:18078841
- DBP3a (AP2/ERF domain-containing protein): enables, ISM PMID:16935362
- DREB (AP2/ERF domain-containing protein): enables, IDA PMID:16574068

DNA-binding transcription factor binding (molecular function, GO:0140297)
- B6RF02: enables, IDA (has input UniProtKB:M9TJ91) PMID:20519337

DNA-binding transcription repressor activity, RNA polymerase II-specific (molecular function, GO:0001227)
- DREB: enables, IDA PMID:16574068

GTP binding (molecular function, GO:0005525)
- EF1A5 (Elongation factor 1-alpha): enables, RCA PMID:17107762
- EF1A3 (Elongation factor 1-alpha): enables, RCA PMID:17107762
- EF1A1 (Elongation factor 1-alpha): enables, RCA PMID:17107762
- Anx1 (Annexin): enables, RCA PMID:21348939
- EF1A6 (Elongation factor 1-alpha): enables, RCA PMID:17107762
- EF1A4 (Elongation factor 1-alpha): enables, RCA PMID:17107762
- D2D2Z9 (Annexin): enables, RCA PMID:19885739
- EF1A9 (Elongation factor 1-alpha): enables, RCA PMID:17107762
- O82090: enables, IDA PMID:10069831
- Q9SWE8 (RAC-like G-protein Rac1): enables, RCA PMID:15358513
- EF1A7 (Elongation factor 1-alpha): enables, RCA PMID:17107762
- EF1A2 (Elongation factor 1-alpha): enables, RCA PMID:17107762

GTPase activity (molecular function, GO:0003924)
- EF1A5: enables, RCA PMID:17107762
- EF1A3: enables, RCA PMID:17107762
- EF1A1: enables, RCA PMID:17107762
- Q6VAF9 (Tubulin alpha-4 chain): enables, ISS
- EF1A6: enables, RCA PMID:17107762
- EF1A4: enables, RCA PMID:17107762
- Q6VAG0 (Tubulin alpha-2 chain): enables, ISS
- EF1A9: enables, RCA PMID:17107762
- Q6VAG1 (Tubulin alpha-1 chain): enables, ISS
- O82090: enables, IDA PMID:10069831
- Q9SWE8: enables, RCA PMID:15358513; enables, ISA PMID:15358513
- EF1A7: enables, RCA PMID:17107762
- EF1A2: enables, RCA PMID:17107762

L-ascorbate peroxidase activity (molecular function, GO:0016688)
- gAPX (L-ascorbate peroxidase): enables, IDA PMID:8742335

MAP kinase activity (molecular function, GO:0004707)
- MAPK (Mitogen-activated protein kinase): enables, RCA PMID:17562283
- MPK6 (Mitogen-activated protein kinase): enables, RCA PMID:22133687; enables, ISA PMID:22133687

P-type proton-exporting transporter activity (molecular function, GO:0008553)
- PMA: enables, ISA PMID:9536073

actin binding (molecular function, GO:0003779)
- Anx1: enables, RCA PMID:21348939
- G1JRK6 (Sucrose synthase): enables, RCA PMID:21757635
- kch2: enables, RCA PMID:17927906
- D2D2Z9: enables, RCA PMID:19885739
- LOC107907174 (Profilin): enables, RCA PMID:21725637

actin filament binding (molecular function, GO:0051015)
- kch2: enables, IDA PMID:19416090
- KCH1 (Kinesin): enables, RCA PMID:15557092

acyl carrier activity (molecular function, GO:0000036)
- ACP1 (Acyl carrier protein): enables, TAS PMID:12972649

ammonium channel activity (molecular function, GO:0008519)
- MIP (Delta-TIP homolog): enables, ISA PMID:9536073

antioxidant activity (molecular function, GO:0016209)
- Q5I3E2 (Metallothionein-like): enables, IDA PMID:19033550; enables, IMP PMID:19033550

calcium ion binding (molecular function, GO:0005509)
- AnnGh1 (Annexin Gh1): enables, IDA PMID:18441010; enables, RCA PMID:9230934
- D2D2Z9: enables, IDA PMID:19885739
- O82090: enables, IDA PMID:10069831
- AnnGh2 (Annexin): enables, RCA PMID:9230934

calcium-dependent phospholipid binding (molecular function, GO:0005544)
- AnnGh1: enables, IDA PMID:16331990; enables, IDA PMID:18441010

calmodulin binding (molecular function, GO:0005516)
- Q7Y1U0 (Kinesin-like calmodulin-binding protein): enables, RCA PMID:12746521

catalase activity (molecular function, GO:0004096)
- CAT1 (Catalase isozyme 1): enables, IDA PMID:12324611
- CAT2 (Catalase isozyme 2): enables, IDA PMID:12324611

catalytic activity (molecular function, GO:0003824)
- O23953 (glucan endo-1,3-beta-D-glucosidase): enables, TAS PMID:9150611
- Q2QCW7 (3-ketoacyl-CoA synthase): enables, IDA PMID:17122407

cellulose synthase (UDP-forming) activity (molecular function, GO:0016760)
- celA1 (Cellulose synthase): enables, IDA PMID:8901635

chalcone isomerase activity (molecular function, GO:0045430)
- CHI (Chalcone--flavanone isomerase): enables, RCA PMID:17482578

chitinase activity (molecular function, GO:0004568)
- CTL1 (Glycoside hydrolase family 19 catalytic domain-containing protein): enables, ISA PMID:15284492
- LOC107896614 (Glycoside hydrolase family 19 catalytic domain-containing protein): enables, ISA PMID:15284492

cinnamyl-alcohol dehydrogenase activity (molecular function, GO:0045551)
- CAD1 (Enoyl reductase (ER) domain-containing protein): enables, IDA PMID:19566641; enables, ISO PMID:19566641
- CAD6 (cinnamyl-alcohol dehydrogenase): enables, IDA PMID:19566641; enables, ISO PMID:19566641

copper ion binding (molecular function, GO:0005507)
- BCP8 (Basic blue protein): enables, RCA PMID:21029107
- BCP4 (Phytocyanin domain-containing protein): enables, RCA PMID:21029107
- BCP2 (Phytocyanin domain-containing protein): enables, RCA PMID:21029107
- BCP7 (Phytocyanin domain-containing protein): enables, RCA PMID:21029107
- BCP6 (Basic blue protein): enables, RCA PMID:21029107
- BCP3 (Phytocyanin domain-containing protein): enables, RCA PMID:21029107
- BCP9 (Phytocyanin domain-containing protein): enables, RCA PMID:21029107
- BCP1 (Phytocyanin domain-containing protein): enables, RCA PMID:21029107
- BCP5 (Phytocyanin domain-containing protein): enables, RCA PMID:21029107

cytoskeletal motor activity (molecular function, GO:0003774)
- kch2: enables, RCA PMID:17927906

cytoskeletal protein binding (molecular function, GO:0008092)
- kch2: enables, IDA PMID:19416090

diphosphate hydrolysis-driven proton transmembrane transporter activity (molecular function, GO:0009678)
- VPP (H(+)-exporting diphosphatase): enables, IDA PMID:9536073; enables, ISA PMID:9536073

fatty acid elongase activity (molecular function, GO:0009922)
- Q2QCW7: enables, ISA PMID:17122407

gibberellin binding (molecular function, GO:0010331)
- A5Z1M8 (Alpha/beta hydrolase fold-3 domain-containing protein): enables, IDA PMID:18506581
- Q0PIN1 (Alpha/beta hydrolase fold-3 domain-containing protein): enables, IDA PMID:18506581

glutamine synthetase activity (molecular function, GO:0004356)
- GS (Glutamine synthetase): enables, IDA PMID:18560885
- LOC107954816 (Glutamine synthetase): enables, IDA PMID:18560885

glycosaminoglycan binding (molecular function, GO:0005539)
- Glp1: enables, IDA PMID:14634817

guanyl nucleotide binding (molecular function, GO:0019001)
- EF1A5: enables, RCA PMID:17107762
- EF1A3: enables, RCA PMID:17107762
- EF1A1: enables, RCA PMID:17107762
- EF1A6: enables, RCA PMID:17107762
- EF1A4: enables, RCA PMID:17107762
- EF1A9: enables, RCA PMID:17107762
- EF1A7: enables, RCA PMID:17107762
- EF1A2: enables, RCA PMID:17107762

heme binding (molecular function, GO:0020037)
- D2D2Z9: enables, RCA PMID:19885739

hydrolase activity (molecular function, GO:0016787)
- C4PBL7 (beta-fructofuranosidase): enables, IDA PMID:20699399

inositol hexakisphosphate binding (molecular function, GO:0000822)
- TIR1 (F-box domain-containing protein): enables, ISS

isocitrate lyase activity (molecular function, GO:0004451)
- P17069 (Isocitrate lyase): enables, ISS

linoleate 13S-lipoxygenase activity (molecular function, GO:0016165)
- Lox1 (Lipoxygenase): enables, IDA PMID:12366796

linoleate 9S-lipoxygenase activity (molecular function, GO:1990136)
- Lox1: enables, ISO PMID:17611116

long-chain fatty acid-CoA ligase activity (molecular function, GO:0004467)
- ACS1 (Long-chain-fatty-acid--CoA ligase): enables, IDA PMID:18826432
- ACS2 (Long-chain-fatty-acid--CoA ligase): enables, IDA PMID:18826432

mRNA binding (molecular function, GO:0003729)
- RPS4 (Small ribosomal subunit protein eS4): enables, TAS PMID:7784518

magnesium ion binding (molecular function, GO:0000287)
- O82090: enables, IDA PMID:10069831

metal ion binding (molecular function, GO:0046872)
- cdn1-C4: enables, TAS PMID:15849309

methionine adenosyltransferase activity (molecular function, GO:0004478)
- SAMS (S-adenosylmethionine synthase): enables, ISS

methylammonium transmembrane transporter activity (molecular function, GO:0015200)
- MIP: enables, ISA PMID:9536073

microtubule binding (molecular function, GO:0008017)
- kch2: enables, IDA PMID:17927906; enables, RCA PMID:17927906
- KCH1: enables, RCA PMID:15557092

microtubule motor activity (molecular function, GO:0003777)
- KCH1: enables, RCA PMID:15557092

minus-end-directed microtubule motor activity (molecular function, GO:0008569)
- kch2: enables, RCA PMID:17927906
- Q7Y1U0: enables, RCA PMID:12746521

molecular_function (molecular function, GO:0003674)
- GRP3 (Glycine-rich protein): enables, ND
- GRP2 (Glycine-rich protein): enables, ND
- LOC107928902 (Histone-binding protein RBBP4-like N-terminal domain-containing protein): enables, ND
- GRP1 (Glycine-rich protein): enables, ND

oxalate oxidase activity (molecular function, GO:0050162)
- Glp1: NOT enables, IDA PMID:14634817; enables, ISA PMID:14648117

oxygen binding (molecular function, GO:0019825)
- Q4VIX3 (Globin domain-containing protein): enables, TAS PMID:16084605

pectate lyase activity (molecular function, GO:0030570)
- Q4JLV6 (Pectate lyase): enables, IDA PMID:20131110

peptidyl-prolyl cis-trans isomerase activity (molecular function, GO:0003755)
- G8XQW2 (Peptidyl-prolyl cis-trans isomerase): enables, IDA PMID:24468661

peroxidase activity (molecular function, GO:0004601)
- Q9XGV6 (Peroxidase): enables, IDA PMID:14601671
- Anx1: enables, IDA PMID:21348939
- pod6 (Peroxidase): enables, IDA PMID:14601671
- pod3 (Peroxidase): enables, IDA PMID:14601671
- pod2 (Peroxidase): enables, IDA PMID:14601671
- pod1 (Peroxidase): enables, IDA PMID:14601671
- APX1 (L-ascorbate peroxidase): enables, IDA PMID:17635221
- pod10 (Peroxidase): enables, IDA PMID:14601671
- pod5 (Peroxidase): enables, IDA PMID:14601671

phosphatidylserine binding (molecular function, GO:0001786)
- AnnGh1: enables, IDA PMID:16331990

phosphoenolpyruvate carboxylase activity (molecular function, GO:0008964)
- PEPC2 (phosphoenolpyruvate carboxylase): enables, IDA PMID:19815688; enables, ISA PMID:19815688
- PEPC1 (phosphoenolpyruvate carboxylase): enables, IDA PMID:9536073; enables, ISA PMID:19815688

phospholipid binding (molecular function, GO:0005543)
- Anx1: enables, RCA PMID:21348939
- LOC107907174: enables, RCA PMID:21725637

polysaccharide binding (molecular function, GO:0030247)
- CTL1: enables, ISA PMID:15284492
- LOC107896614: enables, ISA PMID:15284492

protein binding (molecular function, GO:0005515)
- met-1 (Metallothionein-like protein): enables, IPI with UniProtKB:Q1EG93 PMID:16873546
- CesA1 (Cellulose synthase): enables, IPI with UniProtKB:Q2VWA6 PMID:16873546

protein dimerization activity (molecular function, GO:0046983)
- A2ID27: enables, RCA PMID:17943315
- MADS-2: enables, RCA PMID:17943315
- A2IBV0: enables, RCA PMID:17943315
- A2IBU9: enables, RCA PMID:17943315

protein domain specific binding (molecular function, GO:0019904)
- D9Z6D3: enables, IDA PMID:20519337
- D9Z6D5: enables, IDA PMID:20519337
- D9Z6D4: enables, IDA PMID:20519337
- B6REZ8: enables, IDA PMID:20519337
- A1XJ43: enables, IDA PMID:20519337
- B6RF02: enables, IDA PMID:20519337

protein heterodimerization activity (molecular function, GO:0046982)
- D9Z6D5: enables, IDA PMID:20519337
- D9Z6D4: enables, IDA PMID:20519337
- B6REZ8: enables, IDA PMID:20519337
- A1XJ43: enables, IDA PMID:20519337
- B6RF02: enables, IDA PMID:20519337

protein homodimerization activity (molecular function, GO:0042803)
- WBC1 (ABC transporter domain-containing protein): enables, ISA PMID:12972649

protein kinase activity (molecular function, GO:0004672)
- MAPK: enables, ISA PMID:8130795
- MPK6: enables, ISA PMID:22133687
- CIPK1 (non-specific serine/threonine protein kinase): enables, IDA

proton-transporting ATPase activity, rotational mechanism (molecular function, GO:0046961)
- C6GFP2 (ATP synthase subunit delta', mitochondrial): enables, IDA PMID:21040305

pyridoxal phosphate binding (molecular function, GO:0030170)
- ACCS-1 (1-aminocyclopropane-1-carboxylate synthase): enables, RCA PMID:17927914

sesquiterpene synthase activity (molecular function, GO:0010334)
- CDN1 ((+)-delta-cadinene synthase): enables, IDA PMID:8728715

signaling receptor activity (molecular function, GO:0038023)
- A5Z1M8: enables, IDA PMID:18506581
- Q0PIN1: enables, IDA PMID:18506581

structural molecule activity (molecular function, GO:0005198)
- TUBA (Tubulin/FtsZ 2-layer sandwich domain-containing protein): enables, TAS PMID:9536073

sucrose synthase activity (molecular function, GO:0016157)
- Q9XGB7 (Sucrose synthase): enables, NAS PMID:9765525; enables, TAS PMID:12228669
- G1JRK6: enables, NAS PMID:21757635

superoxide dismutase activity (molecular function, GO:0004784)
- Glp1: NOT enables, IDA PMID:14634817
- CSD2b (Superoxide dismutase [Cu-Zn]): enables, NAS PMID:18425534
- CSD3 (superoxide dismutase): enables, NAS PMID:18425534
- D2D329 (Superoxide dismutase [Cu-Zn]): enables, NAS PMID:18425534
- CSD2a (Superoxide dismutase [Cu-Zn]): enables, NAS PMID:18425534
- CSD3s (Superoxide dismutase [Cu-Zn]): enables, NAS PMID:18425534

transcription cis-regulatory region binding (molecular function, GO:0000976)
- AT1 (AT-hook motif nuclear-localized protein): enables, IDA PMID:17715150
- DBP3a: enables, IDA PMID:16935362

transcription factor binding (molecular function, GO:0008134)
- LOC107896815 (Non-specific lipid-transfer protein): enables, RCA PMID:11004611

translation elongation factor activity (molecular function, GO:0003746)
- EF1A5: enables, RCA PMID:17107762
- EF1A3: enables, RCA PMID:17107762
- EF1A1: enables, RCA PMID:17107762
- EF1A6: enables, RCA PMID:17107762
- EF1A4: enables, RCA PMID:17107762
- EF1A9: enables, RCA PMID:17107762
- EF1A7: enables, RCA PMID:17107762
- EF1A2: enables, RCA PMID:17107762

translation initiation factor binding (molecular function, GO:0031369)
- RPS4: enables, TAS PMID:7784518

ubiquitin binding (molecular function, GO:0043130)
- UBC2 (UBC core domain-containing protein): enables, IGI with UniProtKB:P15731 PMID:12591614
- D9Z6D4: enables, IDA PMID:20519337
- B6REZ8: enables, IDA PMID:20519337
- UBC1 (UBC core domain-containing protein): enables, IGI with UniProtKB:P15731 PMID:12591614

ubiquitin-protein transferase activity (molecular function, GO:0004842)
- UBC2: enables, IGI with UniProtKB:P15731 PMID:12591614
- RING1 (E3 ubiquitin-protein ligase RING1): enables, IDA PMID:20376576
- UBC1: enables, IGI with UniProtKB:P15731 PMID:12591614

urea transmembrane transporter activity (molecular function, GO:0015204)
- B1NHU1 (Aquaporin gamma-TIP): enables, ISO PMID:18392624

water channel activity (molecular function, GO:0015250)
- B1NHU1: enables, ISO PMID:18392624
- MIP: enables, ISA PMID:9536073

water transmembrane transporter activity (molecular function, GO:0005372)
- PIP2;2 (PIP2 protein): enables, IDA PMID:18956193
- PIP2;1 (PIP2 protein): enables, IDA PMID:18956193
- PIP1;1 (PIP1 protein): enables, IDA PMID:18956193

xyloglucan:xyloglucosyl transferase activity (molecular function, GO:0016762)
- LOC107911611 (Xyloglucan endotransglucosylase/hydrolase): enables, IDA PMID:20711605

xylosyltransferase activity (molecular function, GO:0042285)
- GT43A1 (Glycosyltransferases): enables, ISA PMID:15940874

zinc ion binding (molecular function, GO:0008270)
- Q5I3E2: enables, IDA PMID:19033550
- RING1: enables, RCA PMID:20376576

ATP biosynthetic process (biological process, GO:0006754)
- C6GFP2: involved in, IDA PMID:21040305

DNA endoreduplication (biological process, GO:0042023)
- LOC107936425 (CDC20/Fizzy WD40 domain-containing protein): involved in, ISA PMID:19288220

MAPK cascade (biological process, GO:0000165)
- MPK6: involved in, ISA PMID:22133687

RNA modification (biological process, GO:0009451)
- LOC107893656 (DYW domain-containing protein): involved in, RCA PMID:19578975

TOR signaling (biological process, GO:0031929)
- Q5D6Y8 (Target of rapamycin complex subunit LST8): involved in, TAS PMID:16753817

UDP-alpha-D-glucose metabolic process (biological process, GO:0006011)
- celA1: involved in, IDA PMID:8901635
- celA2 (cellulose synthase (UDP-forming)): involved in, IDA PMID:8901635

actin cytoskeleton organization (biological process, GO:0030036)
- kch2: involved in, IDA PMID:19416090
- ADF7 (ADF-H domain-containing protein): involved in, IDA PMID:19861654
- LOC107907174: involved in, TAS PMID:21725637

actin filament bundle assembly (biological process, GO:0051017)
- kch2: involved in, IDA PMID:19416090

actin polymerization or depolymerization (biological process, GO:0008154)
- PFN2 (Profilin): involved in, IDA PMID:20558432; involved in, ISA PMID:20558432

aluminum cation transport (biological process, GO:0015690)
- BCP5: involved in, ISO PMID:21029107

ammonium transmembrane transport (biological process, GO:0072488)
- MIP: involved in, ISA PMID:9536073

anther development (biological process, GO:0048653)
- BCP8: involved in, ISO PMID:21029107
- ACS1: involved in, IEP PMID:18826432
- ACS2: involved in, IEP PMID:18826432
- ADF7: involved in, IEP PMID:19861654
- BCP6: involved in, ISO PMID:21029107

anthocyanin-containing compound biosynthetic process (biological process, GO:0009718)
- LOC107910594 (WD repeat-containing protein LWD1): NOT involved in, IMP PMID:15821869
- LOC107904228: involved in, IGI with UniProtKB:Q9XGN1 PMID:15821869
- Q8L4X6 (WD-repeat protein GhTTG2): NOT involved in, IMP PMID:15821869
- Q8L5J3: involved in, IGI with UniProtKB:Q9XGN1 PMID:15821869

auxin polar transport (biological process, GO:0009926)
- VPP: involved in, ISA PMID:9536073

auxin-activated signaling pathway (biological process, GO:0009734)
- TIR1: involved in, ISS

biological process involved in symbiotic interaction (biological process, GO:0044403)
- LOC107896815: involved in, RCA PMID:11004611

biological_process (biological process, GO:0008150)
- GRP3: involved in, ND
- GRP2: involved in, ND
- LOC107928902: involved in, ND
- GRP1: involved in, ND

calcium-ion regulated exocytosis (biological process, GO:0017156)
- AnnGh1: involved in, IC PMID:16331990

calcium-mediated signaling (biological process, GO:0019722)
- CIPK1: involved in, RCA

camalexin biosynthetic process (biological process, GO:0010120)
- MPK6: involved in, ISA PMID:22133687

carbohydrate metabolic process (biological process, GO:0005975)
- Q9XGB7: involved in, IMP PMID:9765525
- A6MUS9 (pyruvate decarboxylase): involved in, TAS PMID:18043952
- A6MUT4 (Nucleotidyl transferase domain-containing protein): involved in, TAS PMID:18043952

carotenoid biosynthetic process (biological process, GO:0016117)
- PDS (Amine oxidase domain-containing protein): involved in, TAS PMID:18621976

cell adhesion (biological process, GO:0007155)
- FLA5 (FAS1 domain-containing protein): involved in, ISM PMID:18507812
- FLA8 (FAS1 domain-containing protein): involved in, ISM PMID:18507812
- FLA15 (FAS1 domain-containing protein): involved in, ISM PMID:18507812
- FLA3 (FAS1 domain-containing protein): involved in, ISM PMID:18507812
- FLA17 (FAS1 domain-containing protein): involved in, ISM PMID:18507812
- FLA12 (FAS1 domain-containing protein): involved in, ISM PMID:18507812
- FLA10 (FAS1 domain-containing protein): involved in, ISM PMID:18507812
- FLA9 (FAS1 domain-containing protein): involved in, ISM PMID:18507812
- FLA16 (FAS1 domain-containing protein): involved in, ISM PMID:18507812
- FLA18 (FAS1 domain-containing protein): involved in, ISM PMID:18507812
- FLA14 (FAS1 domain-containing protein): involved in, ISM PMID:18507812
- FLA7 (FAS1 domain-containing protein): involved in, ISM PMID:18507812
- FLA13 (FAS1 domain-containing protein): involved in, ISM PMID:18507812
- FLA2 (FAS1 domain-containing protein): involved in, ISM PMID:18507812
- FLA6 (FAS1 domain-containing protein): involved in, ISM PMID:18507812
- FLA19 (FAS1 domain-containing protein): involved in, ISM PMID:18507812
- FLA11 (FAS1 domain-containing protein): involved in, ISM PMID:18507812

cell division (biological process, GO:0051301)
- MPK6: involved in, ISA PMID:22133687

cell fate commitment (biological process, GO:0045165)
- LOC107904228: involved in, ISS PMID:15821869

cell growth (biological process, GO:0016049)
- LOC107936425: involved in, ISA PMID:19288220
- B1PBW6 (Tubulin beta chain): involved in, IMP PMID:18596112
- Q6VAF8 (Tubulin beta-3 chain): NOT involved in, IMP PMID:18596112
- B1PBW4 (Tubulin beta chain): involved in, IMP PMID:18596112
- BTub1 (Tubulin beta chain): involved in, IMP PMID:18596112
- B1PBW1 (Tubulin beta chain): involved in, IMP PMID:18596112
- BTub6 (Beta-tubulin 6): NOT involved in, IMP PMID:18596112
- B1PBW2 (Tubulin beta chain): NOT involved in, IMP PMID:18596112
- Q2QCW7: involved in, IGI with UniProtKB:P40319 PMID:17122407
- B1PBW3 (Tubulin beta chain): NOT involved in, IMP PMID:18596112
- Q4TZT6 (Tubulin beta chain): involved in, IMP PMID:18596112
- B1PBV9 (Tubulin beta chain): involved in, IMP PMID:18596112
- Q6VAF7 (Tubulin beta-5 chain): involved in, IMP PMID:18596112
- B1PBV8 (Tubulin beta chain): involved in, IMP PMID:18596112
- Q6VAF5 (Tubulin beta-7 chain): involved in, IMP PMID:18596112
- B1PBW0 (Tubulin beta chain): NOT involved in, IMP PMID:18596112
- B1PBW7 (Tubulin beta chain): involved in, IMP PMID:18596112
- Tub1 (Tubulin beta chain): involved in, IMP PMID:18596112

cell redox homeostasis (biological process, GO:0045454)
- APX1: involved in, IDA PMID:17635221

cellular response to gravity (biological process, GO:0071258)
- TUBA: involved in, ISA PMID:9536073

cellular response to phosphate starvation (biological process, GO:0016036)
- PEPC2: involved in, ISA PMID:19815688
- PEPC1: involved in, ISA PMID:19815688

cellulose biosynthetic process (biological process, GO:0030244)
- celA1: involved in, TAS PMID:8901635
- Q9XGB7: involved in, TAS PMID:9765525
- CTL1: involved in, ISA PMID:15284492
- A6MUT5 (Cellulose synthase domain-containing protein): involved in, TAS PMID:18043952
- LOC107896614: involved in, ISA PMID:15284492

chlorophyll biosynthetic process (biological process, GO:0015995)
- PDS: involved in, IMP PMID:18621976
- ChlI: involved in, IMP PMID:18621976

cortical microtubule organization (biological process, GO:0043622)
- A6MUS8 (Tubulin/FtsZ 2-layer sandwich domain-containing protein): involved in, TAS PMID:18043952
- Q7Y1U0: involved in, TAS PMID:12746521
- A6MUS5 (Tubulin/FtsZ GTPase domain-containing protein): involved in, TAS PMID:18043952

cotyledon vascular tissue pattern formation (biological process, GO:0010588)
- WBC1: involved in, ISA PMID:12972649

cutin biosynthetic process (biological process, GO:0010143)
- LOC107896815: involved in, TAS PMID:11004611
- ACY (Acyltransferase-like protein): involved in, ISA PMID:19828672

cutin transport (biological process, GO:0080051)
- WBC1: involved in, ISA PMID:12972649

cytoskeleton organization (biological process, GO:0007010)
- A6MUT3 (Actin): involved in, TAS PMID:18043952
- A6MUS5: involved in, TAS PMID:18043952
- A6MUT5: involved in, TAS PMID:18043952

defense response to bacterium (biological process, GO:0042742)
- Q9XGV6: involved in, IEP PMID:14601671
- pod6: involved in, IEP PMID:14601671
- pod3: involved in, IEP PMID:14601671
- MPK6: involved in, ISA PMID:22133687
- pod2: involved in, IEP PMID:14601671

Organism: Gossypium hirsutum
